Organism: Homo sapiens
Source: Harmonizome dataset GAD Gene-Disease Associations
Set type: disease
Association: gene-disease associations curated from genetic association studies
Measurement: genetic association by data aggregation from genome-wide association and other genetic association studies

Genes (9):
GSTP1, OGG1, ERCC2, GSTM1, MTR, CYP1A1, XRCC1, GSTT1, MTHFR

Gene list: dna damage associated with exposure to air pollution
disease cluster belonging to disease group other (Genetic Association Database)
